# mmu-miR-338-3p

Organism: Mus musculus
Source: Enrichr library miRTarBase 2017
Set type: experimentally supported targets of a microRNA
Resource: http://mirtarbase.mbc.nctu.edu.tw/

Genes (32):
- Zfp36l1 (zinc finger protein 36, C3H type-like 1)
- Lactb2 (lactamase, beta 2)
- Inpp5e (inositol polyphosphate-5-phosphatase E)
- Slc52a2 (solute carrier protein 52, member 2)
- Moap1 (modulator of apoptosis 1)
- Tnfsf11 (tumor necrosis factor (ligand) superfamily, member 11)
- Ly6e (lymphocyte antigen 6 family member E)
- Spag7 (sperm associated antigen 7)
- Ctsa (cathepsin A)
- Spib (Spi-B transcription factor (Spi-1/PU.1 related))
- Egln2 (egl-9 family hypoxia-inducible factor 2)
- Kcnk6 (potassium inwardly-rectifying channel, subfamily K, member 6)
- Zfp689 (zinc finger protein 689)
- Syt12 (synaptotagmin XII)
- Lmo7 (LIM domain only 7)
- Cdk7 (cyclin dependent kinase 7)
- ZNF446
- Sf3a1 (splicing factor 3a, subunit 1)
- C5ORF22
- Runx2 (runt related transcription factor 2)
- Zbtb10 (zinc finger and BTB domain containing 10)
- Aco1 (aconitase 1)
- Cnnm3 (cyclin M3)
- Arl1 (ADP-ribosylation factor-like 1)
- C12ORF65
- Apod (apolipoprotein D)
- ZNF282
- C8ORF44-SGK3
- Fgfr2 (fibroblast growth factor receptor 2)
- Dyrk2 (dual-specificity tyrosine phosphorylation regulated kinase 2)
- C6ORF222
- Coq3 (coenzyme Q3 methyltransferase)
